GeneRIF Biological Term Annotations
Organism: Homo sapiens
Source: Harmonizome
Statements describing functions of genes distilled from biomedical publications

nonspherocytic: G6PD, GPI, HBB, NT5C3A, PGAM1, PKLR
mesomelic: SHH, SHOX
acrosin: ACR, TNF, ZP2
calcidiol: CYP24A1, FGF23
  A hydroxycalciol that is calciol in which the hydrogen at position 25 has been replaced by a hydroxy group. A prehormone resulting from the oxidation of calciol in the liver, it is further hydroxylated in the kidney to give calcitriol, the active form of vitamin D3. (Chemical Entities of Biological Interest Ontology, CHEBI_17933)
sgecs: AKT1, TLR3
mch1: MCHR1, MCHR2
acclimation: HSP90AA1, HSPA1A, S100B
pob: PTX3, TNFSF11
mkk2: DYRK1B, EIF4E, MAP2K2, MAPK1, MAPK3, PABPC1
ms4a12: CDX1, CDX2, MS4A12
pia1a2: CYP3A5, ITGA2B, ITGB3
pypaf3: IL1B, NLRP10, NLRP2, NLRP7
tpr1: DNAJB1P1, GNA14, GNA15, HSPBP1, STIP1, TTC1
tadalafil: PDE5A, PDE6A, PDE6B, PDE6C
misuse: ALDH2, DRD2, EPO, SOD2, YWHAQ
dump: CMPK1, NEIL1, TYMS
  A pyrimidine 2'-deoxyribonucleoside 5'-monophosphate having uracil as the nucleobase. (Chemical Entities of Biological Interest Ontology, CHEBI_17622)
ethylmalonic: ACADS, ETHE1
drb11: HLA-DQB1, HLA-DRB1
ppb: DICER1, FGF10, FGFR2, SHH, TP53
tay: EGFR, HEXA, MAPK1
fkb: BAX, MAPK8
geroderma: GORAB, PYCR1
magea1a6: MAGEA1, MAGEA2, MAGEA3, MAGEA4, MAGEA5P, MAGEA6
pgam5: DNM1L, KEAP1, PARL, PGAM5, SOCS6
  phosphoglycerate mutase family member 5.  (NCBI Entrez Gene Database, 192111)
pikea: AGAP2, AKT1, CDK5, FYN, STAT5A
diazepam: CYP2C19, CYP3A4, DBI, SLC1A2
  A 1,4-benzodiazepinone that is 1,3-dihydro-2H-1,4-benzodiazepin-2-one substituted by a chloro group at position 7, a methyl group at position 1 and a phenyl group at position 5. (Chemical Entities of Biological Interest Ontology, CHEBI_49575)
maljunction: EZH2, PTGS2, REG1A
aminophospholipid: ATP11C, ATP8B1, CDC50A
t874a: IFNG, IFNGR1, IFNGR2, IL6
pabp2: PABPC1P2, PABPN1L
